Organism: Homo sapiens
Source: Harmonizome dataset DisGeNET Gene-Phenotype Associations
Set type: phenotype
Association: gene-phenotype associations curated from genetic association studies
Measurement: genetic association by data aggregation from genome-wide association and other genetic association studies

Genes (82):
ABL1 AHDC1 AMER1 AMMECR1 ASXL3 ATP6V1E1 ATR BANF1 BBS1 BCOR BMP2 C12orf57 CBS CCDC28B CCDC47 COL2A1 COL3A1 CREBBP DHCR7 DSE DVL1 DVL3 EDN1 EDNRA EHMT1
EP300 FBN1 FGFR1 FGFR2 FGFR3 FLCN FRAS1 FREM2 GJA1 GNAI3 GRIP1 HUWE1 IL1RAPL1 KIF15 KMT2B LGI4 LMNA MASP1 MED12 MYH3 NAA10 NONO NOTCH3 NSDHL OCRL
PCGF2 PEX1 PEX6 PIEZO2 PLCB4 PLOD1 POLD1 ROR2 RPL10 RPS6KA3 SATB2 SCARF2 SET SETBP1 SETD5 SHANK3 SMS SNX14 SOX5 SPECC1L TAB2 TAF6 TECPR2 TGFBR1 TRIM37
TRIO TRPS1 UPF3B WNT5A XYLT1 ZDHHC9 ZMPSTE24

Gene set: Tooth Crowding
Link: https://www.disgenet.org/browser/0/1/0/C0040433
